Organism: Homo sapiens
Source: Enrichr library DepMap WG CRISPR Screens Broad CellLines 2019
Set type: genes whose CRISPR knockout reduces the fitness of a cancer cell line
Resource: https://depmap.org/

Genes (345):
AAAS, ABCB10, ABCG1, ABT1, ACSL3, ADAT3, ADNP, ADPGK, AGAP2, AHCYL1, AKIRIN1, AKR7A3, ALG5, ALG6, ALG8, ANKRD17, AP1M1, API5, ARF1, ARHGAP9, ARHGEF25, ARPC2, ASH2L, ASPM, ATIC,
ATMIN, ATP13A1, ATP1B3, ATXN7L3B, AVIL, BICDL2, BORCS5, BORCS7, BORCS8, BRAT1, BTF3, C16orf86, C17orf58, C19orf25, C3orf38, CARD11, CCDC144A, CCDC74B, CCP110, CD2BP2, CDH5, CDK4, CENPP, CEP135, CEP55,
CEP97, CHLSN, CHTF18, CKAP2L, CLPS, CMIP, CNBD2, CNPY2, COA5, COG6, COG7, COMMD3, COMMD7, COMMD8, COX19, CPAMD8, CPAP, CRAMP1, CTDNEP1, CTDSP2, CTU1, CWC25, CYP27B1, CYP2W1, DAXX,
DCPS, DDI2, DDIT3, DERL2, DIPK1A, DLG5, DNAJA1, DNAJB11, DPH1, DPH2, DPH5, DPPA2, DPPA5, EAF1, EEF1AKMT3, EFR3A, EGLN1, EGLN2, ELP4, EPS8L3, EPSTI1, ESPN, ESRRA, FAM229A, FDX1,
FITM2, FLII, FLT3, FOSL1, FOXL2, FPGS, GABPB1, GANAB, GET4, GLI1, GLIPR1L1, GPAT2, GPI, GPR137, GPR61, GSTM3, GTF3C3, H2AC14, H2AC18, HCFC1R1, HCRTR1, HDAC4, HEXIM1, HM13, HNRNPA1L2,
HOXC11, HOXC4, HOXC5, HOXC6, HOXC8, HS6ST1, HSD11B1L, ICMT, ILK, INHBC, INHBE, IRS2, IRX3, ITGAV, ITGB5, JUN, KCNA10, KCNC2, KCNC4, KCND3, KDM4A, KIF18B, KIF22, KIF2C, KIF5A,
KLF7, KPNA6, KRAS, KRT17, KRTAP10-9, KRTAP21-1, KXD1, LAMTOR1, LIG1, LIMS1, LSM10, LTBP3, LUC7L2, MACIR, MAEA, MAPK14, MARCHF9, MED24, MED31, METTL23, MGAT1, MIB1, MINDY2, MPDU1, MRM2,
MT2A, MTRNR2L1, MUC20, MXRA7, MYBPHL, MYCBP, NBPF15, NBPF6, NCOA4, NFATC2IP, NFE2, NFE2L2, NPIPA5, NPM3, NUFIP1, NUP58, ODR4, OR4N2, OR8I2, OS9, OST4, OVCA2, PA2G4, PABIR1, PAICS,
PALB2, PCNP, PCSK9, PDCD6IP, PDCL, PFAS, PIGB, PIGO, PIK3CA, PKD1, PKN2, PLEKHN1, PMM2, PNRC2, PPIP5K2, PRAMEF17, PSPC1, PTAR1, PTP4A2, RAB10, RAB18, RAB21, RAB7A, RAC3, RER1,
RFFL, RFWD3, RHEB, RHOA, RMI2, RNASEH2A, RNASEH2B, RNF103, RNF123, RPIA, RPL22L1, RPUSD4, RRAGA, RRAGC, RXRA, SAMD4B, SCAF4, SERF2, SGPP1, SLC20A1, SLC26A10P, SLC2A1, SLC33A1, SLC35B2, SLC39A10,
SLX1A, SLX9, SMUG1, SNRPB2, SOX15, SP1, SP2, SP7, SPG21, SPNS1, SPTSSA, SRD5A3, SSR2, STN1, STRA13, STT3A, SUCO, SUDS3, SUOX, SUPT20H, SYNCRIP, SYT12, SYT15, SYVN1, TAF13,
TAPT1, TBC1D20, TBC1D28, TEPSIN, TFAP4, TGFBRAP1, TIMM17A, TIPARP, TLE3, TM7SF2, TM9SF2, TM9SF3, TMEM127, TMEM165, TMEM230, TMEM240, TPH2, TRAF2, TREML2, TRIM28, TRIM49C, TRIR, TRIT1, TRMT6, TRMT61A,
TRNAU1AP, TRNP1, TSC22D2, TSPAN31, TTC14, TUBA3D, TUBD1, TVP23C, TYMS, UBE2C, UBE4B, UBFD1, UBIAD1, UMPS, UPF3A, USP1, UXS1, VPS36, VPS37C, VPS39, WASHC3, WASHC5, WDR48, WDR59, WDTC1,
WHAMM, WRAP53, WSB2, WWTR1, XRCC1, XYLT2, YBX3, ZC3H13, ZNF100, ZNF133, ZNF169, ZNF174, ZNF335, ZNF506, ZNF622, ZNF714, ZNF771, ZNHIT1, ZSWIM7, ZSWIM8

Gene list: NCI-H1792
